MVB12B (Homo sapiens): relations recorded in curated interaction databases

MVB12B interacts with CERS2 (BioGRID) [PMID 33961781]; EPHA4 (IntAct) [PMID 31413325]; FEM1B (IntAct/BioGRID) [PMID 26186194, 28514442, 33961781]; ITM2C (IntAct/BioGRID) [PMID 26186194, 28514442]; LNX1 (IntAct/BioGRID) [PMID 25416956]; METTL15 (IntAct/BioGRID) [PMID 26186194, 28514442, 33961781]; MLKL (BioGRID) [PMID 34999730]; MVB12A (BioGRID) [PMID 20654576]; PDE2A (BioGRID) [PMID 33087821]; PLCG1 (IntAct/BioGRID) [PMID 26186194, 28514442, 33961781]; SLC25A41 (IntAct/BioGRID) [PMID 26186194, 28514442, 33961781]; TNIP2 (BioGRID) [PMID 27609421]; TOP3B (BioGRID) [PMID 35748872]; TSG101 (BioGRID) [PMID 20654576, 27609421, 35271311]; VPS28 (IntAct/BioGRID) [PMID 26186194, 28514442, 33961781]; VPS37A (BioGRID) [PMID 20654576]; VPS37B (BioGRID) [PMID 35271311].
MVB12B is in a complex with TSG101 (IntAct) [PMID 14681455, 17145965, 18005716, 32424346]; VPS28 (IntAct) [PMID 14681455, 17145965, 18005716, 32424346]; VPS37A (IntAct) [PMID 14681455, 17145965, 18005716, 32424346]; VPS37B (IntAct) [PMID 14681455, 17145965, 18005716, 32424346]; VPS37C (IntAct) [PMID 14681455, 17145965, 18005716, 32424346]; VPS37D (IntAct) [PMID 14681455, 17145965, 18005716, 32424346].